# mmu-miR-203-3p

Organism: Mus musculus
Source: DIANA-TarBase v9

Targets supported by HITS-CLIP (687):
Aadac, Aass, Abat, Abcd1, Abi1, Acaa1b, Acadvl, Aco1, Acvr2a, Adam10, Adam17, Adnp, Adnp2, Adss2, Aff1, Aff4, Agap1, Ago1, Ago2, Ago3, Ahnak, AI182371, AI837181, Akap10, Akap13,
Akirin1, Alb, Alcam, Aldh2, Alg14, Amot, Ampd3, Anapc16, Angptl3, Ankrd11, Ankrd13c, Ankrd28, Ankrd52, Anp32e, Ap1g1, Ap1m1, Ap3d1, Apbb2, Api5, Apoa1, Arhgap12, Arhgap35, Arhgap5, Arhgef7, Arid1b,
Arid5b, Arnt, Arpc2, Arrb1, Ascc3, Ash1l, Atad2b, Atf2, Atm, Atp11c, Atp1a1, Atp1b1, Atp2a2, Atp2b1, Atp6v1c1, Atxn7l1, Axin1, Bbs10, Bend4, Birc3, Birc6, Bltp1, Bltp2, Bmpr1a, Bnip2,
Bod1l, Brms1l, Brwd3, Btbd7, C1s1, C2cd3, Ca5b, Calcrl, Calr, Caml, Camsap2, Canx, Caprin1, Cat, Cbfb, Cbx5, Cc2d1a, Ccar1, Ccdc50, Ccn1, Ccnt1, Cct4, Cd164, Cd180, Cd93,
Cdca4, Cdk13, Cdk17, Cdkn1a, Cdkn1b, Cdkn2c, Celf1, Celf2, Cemip2, Cep170, Cep43, Cers6, Cert1, Cfhr2, Chac1, Chd7, Chpt1, Clasp1, Clint1, Clip1, Cln8, Cndp2, Coa5, Commd3, Cpne3,
Cpsf6, Cpt1a, Crebbp, Crip2, Crk, Crot, Crybg1, Csnk1g1, Csnk2a1-ps3, Ctdspl2, Cth, Ctnnb1, Ctnnd1, Ctr9, Ctsc, Ctss, Cul1, Cul2, Cul4b, Cux1, Cwc22, Cxcl12, Cxcl2, Cyba, Cyp2c67,
D5Ertd579e, Dazap2, Dcaf10, Dcaf12, Ddi2, Degs1, Dennd2b, Dennd4c, Dgkd, Dhdds, Diaph2, Dld, Dmxl1, Dnaja3, Dnajb14, Dnmt3a, Dock2, Dock6, Dop1b, Dpp7, Dusp11, Dync1h1, Ebi3, Echdc3, Echs1,
Eci1, Eif2ak3, Eif4g1, Elmo1, Elp1, Emilin2, Emp2, Eno1, Entpd5, Entpd7, Epb41, Eps15, Ercc6l2, Etnk1, Ets1, Exoc1, Extl3, Eya1, Fads1, Fam76b, Fbxl14, Fbxo11, Fcho2, Fermt2, Fgl2,
Filip1l, Flna, Fmr1, Fn1, Fndc3a, Foxj3, Foxk1, Foxk2, Fzd8, G3bp2, Gadd45g, Galnt1, Galnt12, Galnt7, Gatad2b, Gcfc2, Gclc, Gdi1, Gfpt1, Gigyf2, Gjb1, Glg1, Gls2, Gmip, Gmnn,
Gna12, Gnaq, Gng2, Gns, Golph3, Gpcpd1, Gphn, Gpnmb, Gpt2, Grb14, Grn, Gsap, Gstz1, Gtf2a1, Gulo, H2-T24, H3f3b, H6pd, Hc, Hdac4, Herc1, Hic1, Hif1a, Hip1, Hipk1,
Hjv, Hmgcs2, Hnrnpa2b1, Hnrnph1, Hnrnpul1, Hsd17b11, Hsd17b4, Hsf2, Huwe1, Id2, Idh1, Igf2r, Ikbke, Impact, Inppl1, Insig1, Ipo5, Ipo8, Iqgap1, Ireb2, Irf1, Irgm2, Irs2, Isg20l2, Isoc2a,
Itgav, Itih3, Itm2b, Jmjd1c, Jrk, Kcmf1, Kcnk13, Kdelr2, Kdm4a, Kdm5a, Kdm7a, Kif16b, Klf15, Klhl5, Kmt2a, Kmt2c, Kmt2e, Kpna6, Kpnb1, Krt6a, Lamp1, Lamp2, Larp1, Larp4, Lcn2,
Lhfpl2, Lims1, Lmbrd1, Lnpep, Lpin2, Lrig1, Lrrc8c, Luc7l3, Macf1, Magt1, Maml1, Man1a, Manba, Map3k2, Mapk6, Marchf7, Marchf8, Marf1, Mat1a, Mbd2, Mbnl1, Mbnl2, Mdm2, Mdn1, Med13,
Med13l, Med14, Mef2a, Mef2c, Mex3c, Mfap3l, Mga, Mgat1, Mier1, Minpp1, Mmd, Mmp12, Mocos, Mocs2, Mrps35, Mrtfb, Msn, Msr1, mt-Cytb, mt-Nd1, Mtpn, Mtus1, Mycbp2, Mylip, Myo18a,
Myo5a, Naa15, Naa30, Ncapg2, Nck2, Ncoa1, Ncor1, Ndrg3, Ndufa8, Nedd1, Nemp1, Nfat5, Nfatc3, Nfil3, Nfkbiz, Nipa2, Nipbl, Nlk, Nln, Nmt1, Npepps, Nr3c1, Nrn1, Nrp1, Nub1,
Nucb2, Nucks1, Nup155, Nup98, Nvl, Oasl2, Ogdh, Ogt, Olfm1, Onecut2, Orc4, Orc5, Pabpc1, Paics, Pak1ip1, Pam, Papola, Parp14, Pcbp2, Pcf11, Pcgf3, Pde3b, Pdhb, Pdzd8, Peak1,
Peli1, Per1, Pex13, Pgrmc1, Phc3, Phka2, Phyh, Pias1, Pias3, Pibf1, Piezo1, Pigt, Pik3r1, Pip4k2a, Pip4k2b, Pip4k2c, Plagl2, Plaur, Plec, Plekha8, Plekhm3, Plk2, Plpp3, Plxnd1, Pnisr,
Pnpla2, Pnpla8, Pogk, Pon3, Ppfibp1, Ppil4, Ppip5k2, Ppp1cb, Ppp1r12a, Ppp2r2a, Ppp3ca, Ppp6c, Prex2, Prkar1a, Prkcsh, Prkd3, Prmt1, Prmt9, Prox1, Prpf6, Prpsap1, Prrc2c, Psen2, Pskh1, Psma3,
Psmc3ip, Psme4, Ptbp1, Ptges3, Ptpa, Ptpn3, Ptprj, Purb, R3hdm1, Rab10, Rab5a, Rad54l2, Ralgapa1, Ralgapb, Ranbp2, Rap1a, Rapgef2, Rasgef1b, Rb1cc1, Rbl2, Rbm26, Rbm47, Rbms1, Rbpj, Rc3h1,
Rc3h2, Rdx, Relch, Rev1, Rffl, Rftn1, Rhob, Rhot1, Rinl, Rlim, Rnf111, Rnf139, Rnf6, Rpap1, Rpl4, Rsbn1, Runx1, S100a10, S1pr1, Samd4b, Sc5d, Sdf2, Sec24a, Sec63, Senp6,
Sephs1, Septin7, Septin8, Serpinf2, Sestd1, Sgms1, Sgpl1, Sh3kbp1, Sh3pxd2b, Shtn1, Siglec1, Ski, Skil, Skp2, Slc16a12, Slc16a2, Slc18b1, Slc23a2, Slc25a10, Slc27a2, Slc29a1, Slc2a1, Slc35a4, Slc35b4, Slc37a3,
Slc38a2, Slc38a4, Slc3a1, Slc3a2, Slc40a1, Slc5a3, Slc7a7, Slc7a8, Slc8a1, Slfn5, Sltm, Smg1, Smg8, Smim12, Smim14, Snf8, Snx13, Snx16, Snx18, Snx5, Socs6, Sos1, Sp1, Spin1, Sppl2a,
Spred1, Spred3, Srcap, Srpk2, Srrm2, Srsf11, Ssr1, Ssr4, Stag2, Stard10, Stard9, Stat6, Stip1, Strada, Stxbp5, Suclg1, Suco, Sult2a8, Syncrip, Sypl1, Tacc1, Tank, Taok1, Taok3, Tardbp,
Tbc1d23, Tbl1xr1, Tbrg1, Tceanc2, Tcerg1, Tcf12, Tcf20, Tent5a, Tent5c, Tep1, Tes, Tet2, Tet3, Tex2, Tfpi2, Tfrc, Tgfbr1, Tgfbr2, Tgm2, Thada, Thbs1, Tk1, Tmem164, Tmem168, Tmem214,
Tmem245, Tmem248, Tmem33, Tmf1, Tmsb4x, Tnfaip2, Tnks2, Tnpo1, Tnrc6a, Tns3, Topors, Tpm4, Trappc14, Trim25, Trip12, Trp53inp2, Trpm7, Tsc22d1, Tsc22d2, Tshz1, Tsn, Tspan12, Tspan14, Ttr, Tuba4a,
Tubgcp2, Twf1, Txnip, Ubap2l, Ubash3b, Ube2d2a, Ube3a, Ube4a, Ube4b, Ubr4, Ucp2, Uhmk1, Uhrf2, Upp2, Uqcrq, Uso1, Usp15, Usp22, Usp27x, Usp34, Usp39, Usp7, Usp9x, Utrn, Vamp3,
Vdac2, Vmp1, Vps13a, Vps13b, Vps13c, Vps18, Vps26a, Wdr45, Wdr7, Wdr89, Xbp1, Xpo4, Xrn2, Yy1, Zbtb20, Zbtb37, Zdhhc9, Zeb2, Zfc3h1, Zfhx3, Zfp280b, Zfp280d, Zfp281, Zfp36l1, Zfp36l2,
Zfp516, Zfp607a, Zfp638, Zfp715, Zfp91, Zfp931, Zkscan1, Zmat3, Zmiz1, Zswim5, Zswim8, Zzef1
